Organism: Rattus norvegicus
Source: Reactome, Enrichment Map gene sets
Note: members projected from human orthologs

Genes (4):
Bdh1, Oxct1, Oxct2a, Acat1

Pathway: Ketone body catabolism
Identifier: 10183957
